Relations of Homo sapiens DHX35 in MSigDB transcription factor motif sets, through Pathway Commons

DHX35 has its expression controlled by ESRRA; MAX; MYC; YY1.